Organism: Homo sapiens
Source: Harmonizome dataset HMDB Metabolites of Enzymes
Set type: metabolite
Association: protein-metabolite associations by manual literature curation
Measurement: association by literature curation

Genes (42):
- ABHD4 (abhydrolase domain containing 4, N-acyl phospholipase B)
- ATP10A (ATPase phospholipid transporting 10A (putative))
- ATP10B (ATPase phospholipid transporting 10B (putative))
- ATP10D (ATPase phospholipid transporting 10D (putative))
- ATP11A (ATPase phospholipid transporting 11A)
- ATP11B (ATPase phospholipid transporting 11B (putative))
- ATP11C (ATPase phospholipid transporting 11C (ATP11C blood group))
- ATP8A1 (ATPase phospholipid transporting 8A1)
- ATP8A2 (ATPase phospholipid transporting 8A2)
- ATP8B1 (ATPase phospholipid transporting 8B1)
- ATP8B2 (ATPase phospholipid transporting 8B2)
- ATP8B3 (ATPase phospholipid transporting 8B3)
- ATP8B4 (ATPase phospholipid transporting 8B4 (putative))
- ATP9A (ATPase phospholipid transporting 9A)
- CEPT1 (choline/ethanolamine phosphotransferase 1)
- NAPEPLD (N-acyl phosphatidylethanolamine phospholipase D)
- PEBP1 (phosphatidylethanolamine binding protein 1)
- PEBP4 (phosphatidylethanolamine binding protein 4)
- PEMT (phosphatidylethanolamine N-methyltransferase)
- PISD (phosphatidylserine decarboxylase)
- PLA2G10 (phospholipase A2 group X)
- PLA2G12B (phospholipase A2 group XIIB)
- PLA2G1B (phospholipase A2 group IB)
- PLA2G2D (phospholipase A2 group IID)
- PLA2G2E (phospholipase A2 group IIE)
- PLA2G2F (phospholipase A2 group IIF)
- PLA2G3 (phospholipase A2 group III)
- PLA2G4A (phospholipase A2 group IVA)
- PLA2G4B (phospholipase A2 group IVB)
- PLA2G5 (phospholipase A2 group V)
- PLA2G6 (phospholipase A2 group VI)
- PLD1 (phospholipase D1)
- PLD2 (phospholipase D2)
- PLD3 (phospholipase D family member 3)
- PLD4 (phospholipase D family member 4)
- PLSCR1 (phospholipid scramblase 1)
- PLSCR2 (phospholipid scramblase 2)
- PLSCR3 (phospholipid scramblase 3)
- PLSCR4 (phospholipid scramblase 4)
- PLSCR5 (phospholipid scramblase family member 5)
- PLTP (phospholipid transfer protein)
- SELENOI (selenoprotein I)

Set: PE(22:5(7Z,10Z,13Z,16Z,19Z)/22:1(13Z))
Link: http://www.hmdb.ca/metabolites/HMDB09667
